# Carcinomatosis of peritoneal cavity

Organism: Homo sapiens
Source: Enrichr library DisGeNET
Set type: genes associated with a disease
Resource: https://www.disgenet.org

Genes (51):
- AGTR1 (angiotensin II receptor type 1)
- AMBP (alpha-1-microglobulin/bikunin precursor)
- AREG (amphiregulin)
- ATF3 (activating transcription factor 3)
- ATN1 (atrophin 1)
- BDNF (brain derived neurotrophic factor)
- BRCA1 (BRCA1 DNA repair associated)
- BRCA2 (BRCA2 DNA repair associated)
- CD80 (CD80 molecule)
- CD86 (CD86 molecule)
- CDKN3 (cyclin dependent kinase inhibitor 3)
- CEACAM3 (CEA cell adhesion molecule 3)
- CEACAM5 (CEA cell adhesion molecule 5)
- CEACAM7 (CEA cell adhesion molecule 7)
- CFLAR (CASP8 and FADD like apoptosis regulator)
- COL18A1 (collagen type XVIII alpha 1 chain)
- CTLA4 (cytotoxic T-lymphocyte associated protein 4)
- CXCL12 (C-X-C motif chemokine ligand 12)
- CXCR4 (C-X-C motif chemokine receptor 4)
- EGFR (epidermal growth factor receptor)
- GEMIN2 (gem nuclear organelle associated protein 2)
- HBEGF (heparin binding EGF like growth factor)
- HGF (hepatocyte growth factor)
- HP (haptoglobin)
- IFNG (interferon gamma)
- IL2RG (interleukin 2 receptor subunit gamma)
- KDR (kinase insert domain receptor)
- KRAS (KRas proto-oncogene, GTPase)
- MET (MET proto-oncogene, receptor tyrosine kinase)
- MTOR (mechanistic target of rapamycin kinase)
- NFKB1 (nuclear factor kappa B subunit 1)
- NHERF2 (NHERF family PDZ scaffold protein 2)
- NTRK2 (neurotrophic receptor tyrosine kinase 2)
- OPRM1 (opioid receptor mu 1)
- PAEP (progestagen associated endometrial protein)
- PF4 (platelet factor 4)
- PGK1 (phosphoglycerate kinase 1)
- PNPLA2 (patatin like domain 2, triacylglycerol lipase)
- PSG2 (pregnancy specific beta-1-glycoprotein 2)
- RPS6KB1 (ribosomal protein S6 kinase B1)
- SCAF11 (SR-related CTD associated factor 11)
- SERPINF1 (serpin family F member 1)
- SOCS1 (suppressor of cytokine signaling 1)
- SSAV1 (simian sarcoma-associated virus 1/gibbon ape leukemia virus-related endogenous retroviral element 1)
- TAC1 (tachykinin precursor 1)
- TERT (telomerase reverse transcriptase)
- TFAP2A (transcription factor AP-2 alpha)
- TP53 (tumor protein p53)
- TRIM28 (tripartite motif containing 28)
- VEGFA (vascular endothelial growth factor A)
- ZEB2 (zinc finger E-box binding homeobox 2)
